GO term: long-chain fatty acid import across plasma membrane
Species: Rattus norvegicus
Database: Gene Ontology annotations
Description: The directed movement of a long-chain fatty acid from outside of a cell, across the plasma membrane and into the cytosol. A long-chain fatty acid has an aliphatic tail containing 13 to 22 carbons.
Identifier: GO:0015911
Synonyms: plasma membrane long-chain fatty acid transport
Parent terms: is a long-chain fatty acid import into cell; is a import across plasma membrane; is a fatty acid transmembrane transport
Aspect: biological process
Evidence codes: IDA direct assay; IEA electronic annotation; ISO sequence orthology

Genes annotated directly (3):
- Slc27a5 (solute carrier family 27 member 5): acts upstream of or within, ISO
- Slc2a1 (solute carrier family 2 member 1): involved in, IEA; ISO
- Abcc1 (ATP binding cassette subfamily C member 1): involved in, IDA PMID:12867490

Genes annotated directly: involved in, ISO (4):
LOC134486712 Cd36l1 Slc27a1 Cd36
